Organism: Mus musculus
Source: TFLink, small-scale evidence

Targets (62):
- Abcb1b (ATP-binding cassette, sub-family B member 1B): chromatin immunoprecipitation assay, inferred by curator [GTRD, TRED]; PMID 27924024, 17202159
- Abl1 (Abl proto-oncogene 1, non-receptor tyrosine kinase): chromatin immunoprecipitation assay, inferred by curator [GTRD, TRRUST]; PMID 29087512, 19563810, 27924024
- Abl2 (ABL proto-oncogene 2, non-receptor tyrosine kinase): inferred by curator [TRRUST]; PMID 29087512, 19563810
- Alb (albumin): chromatin immunoprecipitation assay, inferred by curator [GTRD, TRRUST]; PMID 10542249, 29087512, 27924024
- Aldh3a1 (aldehyde dehydrogenase family 3, subfamily A1): chromatin immunoprecipitation assay, inferred by curator [GTRD, TRRUST]; PMID 10591537, 29087512, 27924024
- Apcs (amyloid P component, serum): chromatin immunoprecipitation assay, inferred by curator [GTRD, TRED]; PMID 27924024, 17202159
- Atf3 (activating transcription factor 3): chromatin immunoprecipitation assay, inferred by curator [GTRD, TRRUST]; PMID 16326703, 29087512, 27924024
- Bcl2 (B cell leukemia/lymphoma 2): chromatin immunoprecipitation assay, inferred by curator [GTRD, TRRUST]; PMID 21813505, 29087512, 27924024
- Bglap (bone gamma carboxyglutamate protein): chromatin immunoprecipitation assay, inferred by curator [GTRD, TRRUST]; PMID 15713650, 29087512, 27924024
- Btg2 (BTG anti-proliferation factor 2): chromatin immunoprecipitation assay, inferred by curator [GTRD, TRRUST]; PMID 29087512, 21292824, 27924024
- C3 (complement component 3): chromatin immunoprecipitation assay, inferred by curator [GTRD, TRED]; PMID 27924024, 17202159
- Ccl3 (C-C motif chemokine ligand 3): chromatin immunoprecipitation assay, inferred by curator [GTRD, TRED]; PMID 27924024, 17202159
- Ccn1 (cellular communication network factor 1): chromatin immunoprecipitation assay, inferred by curator [GTRD, TRRUST]; PMID 29087512, 21292824, 27924024
- Cdkn1a (cyclin dependent kinase inhibitor 1A): chromatin immunoprecipitation assay, inferred by curator [GTRD, TRED, TRRUST]; PMID 17202159, 11733516, 29087512, 27924024
- Cebpa (CCAAT/enhancer binding protein alpha): chromatin immunoprecipitation assay, inferred by curator [GTRD, TRRUST]; PMID 19663997, 16431920, 29087512, 27924024
- Clu (clusterin): chromatin immunoprecipitation assay, inferred by curator [GTRD, TRRUST]; PMID 21464964, 29087512, 27924024
- Col1a1 (collagen, type I, alpha 1): chromatin immunoprecipitation assay, inferred by curator [GTRD, TRED]; PMID 27924024, 17202159
- Cops2 (COP9 signalosome subunit 2): chromatin immunoprecipitation assay, inferred by curator [GTRD, TRRUST]; PMID 27924024, 29087512, 11726661
- Cr2 (complement receptor 2): inferred by curator [TRRUST]; PMID 19487031, 29087512
- Crip2 (cysteine rich protein 2): chromatin immunoprecipitation assay, inferred by curator [GTRD, TRED]; PMID 27924024, 17202159
- Crp (C-reactive protein, pentraxin-related): chromatin immunoprecipitation assay, inferred by curator [GTRD, TRED]; PMID 27924024, 17202159
- Csf1r (colony stimulating factor 1 receptor): chromatin immunoprecipitation assay, inferred by curator [GTRD, TRRUST]; PMID 11866474, 29087512, 27924024
- Csf3 (colony stimulating factor 3 (granulocyte)): chromatin immunoprecipitation assay, inferred by curator [GTRD, TRRUST]; PMID 27924024, 7513199, 29087512, 21455770
- Csn2 (casein beta): chromatin immunoprecipitation assay, inferred by curator [GTRD, TRRUST]; PMID 27924024, 29087512, 11726661
- Cxcr4 (C-X-C motif chemokine receptor 4): inferred by curator [TRRUST]; PMID 29087512, 23966000
- Dmbt1 (deleted in malignant brain tumors 1): inferred by curator [TRED]; PMID 17202159
- Fos (Fos proto-oncogene, AP-1 transcription factor subunit): chromatin immunoprecipitation assay, inferred by curator [GTRD, TRRUST]; PMID 11278638, 15860545, 27924024, 29087512, 18180320
- Foxf1 (forkhead box F1): chromatin immunoprecipitation assay, inferred by curator [GTRD, TRRUST]; PMID 16144835, 29087512, 27924024
- Gsta2 (glutathione S-transferase, alpha 2 (Yc2)): chromatin immunoprecipitation assay, inferred by curator [GTRD, TRRUST]; PMID 29087512, 27924024, 15870285
- H2-K1 (histocompatibility 2, K1, K region): inferred by curator [TRRUST]; PMID 12184911, 29087512; chromatin immunoprecipitation assay, inferred by curator [GTRD, TRRUST]; PMID 12184911, 29087512, 27924024
- Hgf (hepatocyte growth factor): chromatin immunoprecipitation assay, inferred by curator [GTRD, TRED, TRRUST]; PMID 17202159, 29087512, 27924024, 9315634
- Id2 (inhibitor of DNA binding 2): chromatin immunoprecipitation assay, inferred by curator [GTRD, ORegAnno, TRRUST]; PMID 15809228, 29087512, 27924024, 26578589
- Il10 (interleukin 10): chromatin immunoprecipitation assay, inferred by curator [GTRD, TRED]; PMID 27924024, 17202159
- Il12b (interleukin 12b): chromatin immunoprecipitation assay, inferred by curator [GTRD, TRED]; PMID 27924024, 17202159
- Il1b (interleukin 1 beta): chromatin immunoprecipitation assay, inferred by curator [GTRD, TRRUST]; PMID 14670622, 16867259, 27924024, 29087512, 16399630
- Il5ra (interleukin 5 receptor, alpha): chromatin immunoprecipitation assay, inferred by curator [GTRD, TRRUST]; PMID 19231596, 29087512, 27924024
- Il6 (interleukin 6): chromatin immunoprecipitation assay, inferred by curator [GTRD, TRED, TRRUST]; PMID 17202159, 1730090, 29087512, 27924024
- Insr (insulin receptor): chromatin immunoprecipitation assay, inferred by curator [GTRD, TRRUST]; PMID 29087512, 27924024, 12665574
- Krt10 (keratin 10): inferred by curator [TRED]; PMID 17202159
- Mafb (MAF bZIP transcription factor B): chromatin immunoprecipitation assay, inferred by curator [GTRD, TRRUST]; PMID 29087512, 19440205, 27924024
- Met (met proto-oncogene, receptor tyrosine kinase): chromatin immunoprecipitation assay, inferred by curator [GTRD, TRED]; inferred by curator [TRED]; PMID 27924024, 17202159
- Mmp13 (matrix metallopeptidase 13): chromatin immunoprecipitation assay, inferred by curator [GTRD, TRED]; PMID 27924024, 17202159
- Myc (Myc proto-oncogene, bHLH transcription factor): chromatin immunoprecipitation assay, inferred by curator [GTRD, TRRUST]; PMID 29087512, 27924024, 21098707
- Nos2 (nitric oxide synthase 2, inducible): chromatin immunoprecipitation assay, inferred by curator [GTRD, TRED]; PMID 27924024, 17202159
- Nupr1 (nuclear protein transcription regulator 1): chromatin immunoprecipitation assay, inferred by curator [GTRD, TRED]; PMID 27924024, 17202159
- Orm1 (orosomucoid 1): chromatin immunoprecipitation assay, inferred by curator [GTRD, TRED]; PMID 27924024, 17202159
- Otc (ornithine transcarbamylase): chromatin immunoprecipitation assay, inferred by curator [GTRD, TRED]; PMID 27924024, 17202159
- Pck1 (phosphoenolpyruvate carboxykinase 1, cytosolic): chromatin immunoprecipitation assay, inferred by curator [GTRD, TRED, TRRUST]; PMID 27924024, 17202159, 12560325, 29087512, 10224054
- Pparg (peroxisome proliferator activated receptor gamma): inferred by curator [TRED, TRRUST]; PMID 17202159, 16431920, 29087512, 23178591
- Ppargc1a (peroxisome proliferative activated receptor, gamma, coactivator 1 alpha): chromatin immunoprecipitation assay, inferred by curator [GTRD, TRRUST]; PMID 27924024, 29087512, 19491401
- Ptgs1 (prostaglandin-endoperoxide synthase 1): chromatin immunoprecipitation assay, inferred by curator [GTRD, TRED, TRRUST]; PMID 17202159, 9561442, 29087512, 27924024
- Ptgs2 (prostaglandin-endoperoxide synthase 2): chromatin immunoprecipitation assay, inferred by curator [GTRD, TRED, TRRUST]; PMID 20506344, 17202159, 17996688, 11278846, 29087512, 27924024 and 5 more
- Runx2 (runt related transcription factor 2): chromatin immunoprecipitation assay, inferred by curator [GTRD, TRRUST]; PMID 17579210, 29087512, 27924024, 21612856
- Saa3 (serum amyloid A 3): chromatin immunoprecipitation assay, inferred by curator [GTRD, TRED]; PMID 27924024, 17202159
- Scgb1a1 (secretoglobin, family 1A, member 1): chromatin immunoprecipitation assay, inferred by curator [GTRD, TRED, TRRUST]; PMID 17202159, 29087512, 27924024, 14500549
- Serpine1 (serine (or cysteine) peptidase inhibitor, clade E, member 1): inferred by curator [TRRUST]; PMID 29087512, 17197388
- Slc10a1 (solute carrier family 10 (sodium/bile acid cotransporter family), member 1): chromatin immunoprecipitation assay, inferred by curator [GTRD, TRRUST]; PMID 14701722, 29087512, 27924024
- Snrpn (small nuclear ribonucleoprotein N): chromatin immunoprecipitation assay, inferred by curator [GTRD, TRRUST]; PMID 15361068, 29087512, 27924024
- Socs3 (suppressor of cytokine signaling 3): chromatin immunoprecipitation assay, inferred by curator [GTRD, TRRUST]; PMID 29087512, 21292824, 27924024
- Sod2 (superoxide dismutase 2, mitochondrial): chromatin immunoprecipitation assay, inferred by curator [GTRD, TRED]; PMID 27924024, 17202159
- Trp53 (transformation related protein 53): chromatin immunoprecipitation assay, inferred by curator [GTRD, TRRUST]; PMID 11733516, 29087512, 27924024
- Ucp1 (uncoupling protein 1 (mitochondrial, proton carrier)): chromatin immunoprecipitation assay, inferred by curator [GTRD, TRRUST]; PMID 15762841, 27924024, 29087512, 19491401

Transcription factor: Cebpb (CCAAT/enhancer binding protein beta)
